MP_ABNORMAL_STAPEDIAL_ARTERY_MORPHOLOGY
Mus musculus, MSigDB 2026.2.Mm, Mammalian Phenotype Ontology

any structural anomaly in the small artery that passes through the ring of the stapes; while the stapedial artery is a temporary artery thought to disappear at late embryonic stage in humans, the mouse stapedial artery is complete by E13 and persists into adulthood

Exact source: MP:0004665

Members (20):
- Polb (polymerase (DNA directed), beta)
- Enpp1 (ectonucleotide pyrophosphatase/phosphodiesterase 1)
- Nsun2 (NOL1/NOP2/Sun domain family member 2)
- Morc2a (microrchidia 2A)
- Dlx5 (distal-less homeobox 5)
- Dlx2 (distal-less homeobox 2)
- Hoxa2 (homeobox A2)
- Psph (phosphoserine phosphatase)
- Gas2l2 (growth arrest-specific 2 like 2)
- H13 (histocompatibility 13)
- Actn4 (actinin alpha 4)
- Adamts3 (ADAM metallopeptidase with thrombospondin type 1 motif 3)
- Six1 (sine oculis-related homeobox 1)
- Traf6 (TNF receptor-associated factor 6)
- Sh3pxd2a (SH3 and PX domains 2A)
- Dlx1 (distal-less homeobox 1)
- Tulp4 (TUB like protein 4)
- Adcy9 (adenylate cyclase 9)
- Pax8 (paired box 8)
- Nxn (nucleoredoxin)
